Set: Isolated growth hormone deficiency type II ORPHA:231679
Species: Homo sapiens
Database: Enrichr library Orphanet Augmented 2021
Set type: genes associated with a disease
Resource: http://www.orphadata.org/

Genes (102):
- MS4A1 (membrane spanning 4-domains A1)
- SASH3 (SAM and SH3 domain containing 3)
- TCL1A (TCL1 family AKT coactivator A)
- SETP9 (SET pseudogene 9)
- CD79B (CD79b molecule)
- TTC24 (tetratricopeptide repeat domain 24)
- TCL1B (TCL1 family AKT coactivator B)
- HSPBAP1 (HSPB1 associated protein 1)
- FCRL3 (Fc receptor like 3)
- SLAMF6 (SLAM family member 6)
- TAGAP (T cell activation RhoGTPase activating protein)
- CD37 (CD37 molecule)
- TRDV2 (T cell receptor delta variable 2)
- NCF1C (neutrophil cytosolic factor 1C (pseudogene))
- BTK (Bruton tyrosine kinase)
- P2RY10 (P2Y receptor family member 10)
- OR52N4 (olfactory receptor family 52 subfamily N member 4)
- VNN2 (vanin 2)
- PTTG2 (pituitary tumor-transforming 2)
- GAPT (GRB2 binding adaptor protein, transmembrane)
- RASGRP2 (RAS guanyl releasing protein 2)
- BTLA (B and T lymphocyte associated)
- PATL2 (PAT1 homolog 2)
- LTA (lymphotoxin alpha)
- GPR174 (G protein-coupled receptor 174)
- TNFSF8 (TNF superfamily member 8)
- CXorf65 (chromosome X open reading frame 65)
- CSHL1 (chorionic somatomammotropin hormone like 1)
- SCML4 (Scm polycomb group protein like 4)
- HVCN1 (hydrogen voltage gated channel 1)
- CD247 (CD247 molecule)
- C12orf42 (chromosome 12 open reading frame 42)
- IL2RG (interleukin 2 receptor subunit gamma)
- CD72 (CD72 molecule)
- VPREB3 (V-set pre-B cell surrogate light chain 3)
- ANTXRLP1 (ANTXR like pseudogene 1)
- NCF1 (neutrophil cytosolic factor 1)
- SLAMF1 (signaling lymphocytic activation molecule family member 1)
- ASH2LP1 (ASH2L pseudogene 1)
- TBX21 (T-box transcription factor 21)
- FCER2 (Fc epsilon receptor II)
- CLEC17A (C-type lectin domain containing 17A)
- CD52 (CD52 molecule)
- FCRL2 (Fc receptor like 2)
- TRDC (T cell receptor delta constant)
- HSF5 (heat shock transcription factor 5)
- POU1F1 (POU class 1 homeobox 1)
- LTB (lymphotoxin beta)
- PNOC (prepronociceptin)
- GH1 (growth hormone 1)
- MAP4K1 (mitogen-activated protein kinase kinase kinase kinase 1)
- CYTIP (cytohesin 1 interacting protein)
- CD19 (CD19 molecule)
- KLRG1 (killer cell lectin like receptor G1)
- LY86 (lymphocyte antigen 86)
- RIPOR2 (RHO family interacting cell polarization regulator 2)
- NCF4 (neutrophil cytosolic factor 4)
- TRDV3 (T cell receptor delta variable 3)
- IRAG2 (inositol 1,4,5-triphosphate receptor associated 2)
- DPEP2 (dipeptidase 2)
- CLECL1 (C-type lectin like 1)
- TLR10 (toll like receptor 10)
- BTBD6P1 (BTB domain containing 6 pseudogene 1)
- NCF1B (neutrophil cytosolic factor 1B (pseudogene))
- IGLC5 (immunoglobulin lambda constant 5 (pseudogene))
- TREML2 (triggering receptor expressed on myeloid cells like 2)
- SP140 (SP140 nuclear body protein)
- PRAMENP (PRAME N-terminal like, pseudogene)
- IGHD (immunoglobulin heavy constant delta)
- C1DP5 (C1D nuclear receptor corepressor pseudogene 5)
- IGHM (immunoglobulin heavy constant mu)
- SPMIP7 (sperm microtubule inner protein 7)
- IGLC4 (immunoglobulin lambda constant 4 (pseudogene))
- GPR18 (G protein-coupled receptor 18)
- ARRDC5 (arrestin domain containing 5)
- PAX5 (paired box 5)
- CD53 (CD53 molecule)
- CD48 (CD48 molecule)
- KLRB1 (killer cell lectin like receptor B1)
- FCMR (Fc mu receptor)
- CEACAM21 (CEA cell adhesion molecule 21)
- CCR7 (C-C motif chemokine receptor 7)
- TNFRSF17 (TNF receptor superfamily member 17)
- PYHIN1 (pyrin and HIN domain family member 1)
- RHOH (ras homolog family member H)
- CD40LG (CD40 ligand)
- GTSF1L (gametocyte specific factor 1 like)
- FCRL1 (Fc receptor like 1)
- STAP1 (signal transducing adaptor family member 1)
- TASL (TLR adaptor interacting with endolysosomal SLC15A4)
- SIT1 (signaling threshold regulating transmembrane adaptor 1)
- NCR3 (natural cytotoxicity triggering receptor 3)
- CD79A (CD79a molecule)
- BIN2 (bridging integrator 2)
- SELL (selectin L)
- TRAF3IP3 (TRAF3 interacting protein 3)
- HNRNPA1P70 (heterogeneous nuclear ribonucleoprotein A1 pseudogene 70)
- LY9 (lymphocyte antigen 9)
- TXK (TXK tyrosine kinase)
- BLK (BLK proto-oncogene, Src family tyrosine kinase)
- CD180 (CD180 molecule)
- ARMH2 (armadillo like helical domain containing 2)
